Organism: Homo sapiens
Source: GTRD 20.06 (part 3 of 3)
Method: at least one ChIP-seq meta-cluster of the factor in the promoter, -1000 to +100 bp from the transcription start site

Bound genes, continued:
PTOV1-AS1 SEPTIN7P9 TRIM45 SNRNP35 NME6 NBN GET4 TRIM8 ENSG00000280406 AL020996.1 REL-DT LOC105370947 SCRIB ZBTB17 PKD1L1 ARFGAP3 AF106564.1 BAZ1B MTMR10 STOML2 ILKAP WDR48 FLII TTC19 RNVU1-19
SUCLG1 AL138767.1 RPL26L1 ACO2 ENSG00000233547 KIFAP3 CNTROB ENSG00000214347 ENSG00000279450 ENSG00000223653 CAPRIN1 GPRC5D-AS1 AHCYL1 WDR45 ELL3 RASSF4 LSM10 LMBR1 RBM14 KMT5B ANKRD12 H4C5 SHISA5 AK3 PPP1R3F
MMGT1 STPG1 DENND5B HUWE1 SLC37A1 JARID2 TOB2 STAT2 ENSG00000279781 PRKACA ENSG00000272556 ACRBP AC026458.2 C9orf43 LPCAT3 ALKBH3 DNAJA1 ZGPAT NKAIN4 ABCF3 WDR18 ENSG00000238164 ARRDC2 ENSG00000253633 PPP3CC
SETD4 KRT18 ENSG00000257345 ZNF654 SLFN11 WIPF2 FAM168A CBR4 RELN GARS1 IRAK2 KIF23 RAB11A MALAT1 TMEM177 ZFAND3-DT UPF3A MET ORMDL2 PLEKHH3 INTS14 PRKCH MSRB1 SELENOW AHSA2P
ZNF407-AS1 ENSG00000272662 SLC7A11 DNAJC3 TTC41P PRR14L ZNF624 RMP64 PIGO-AS1 KRR1 DEDD2 E2F6 ZSCAN9 EIF2B4 MILR1 TSN TPRN PKMYT1 UTP15 GPD1L RNU6ATAC MPDU1 ARMC2 PRKAR1A RHBDL2
TMEM138 LOC105373974 TXNL4B SWI5 AP001107.3 AC015802.4 CCM2L ZFP69B ENSG00000196951 RALGAPB ENSG00000258018 LINC01730 ENSG00000272734 VKORC1 ECI2 PRKAB2 TBCCD1 ZNF408 SMAP1 GNL2 CD274 AHI1-DT ENSG00000228288 SGPP2 DNAJC4
MMP2 BANP CDC20B AL050403.2 DEF8 PCGF3-AS1 MRPS30 PPP3CB-AS1 RNF167 KLHL22 ENSG00000259826 AC073842.2 ENSG00000226419 ZBED6 FXN ENSG00000255045 LNP1 PGK1 TRA2A GAS2L3 INPP5K ENSG00000258677 ZNF385A PRKAG1 NIPSNAP1
SENCR NRBP1 TRAPPC9 SMNDC1 SOCS3 TEX38 CAB39 AC083880.1 CCR5AS GOT2 PECAM1 GSDMA HAPSTR1 MBD5 MKNK2 LINC00662 CTSK THOC5 FAM86HP PTPRK IL4R TXNRD1 VGLL4 RPL36AL TSSK6
ENSG00000278922 DHDDS RAP2C-AS1 TNXB PALMD RASSF3-AS1 AF111167.1 LIAT1 CIMIP5 BRPF3 SSPN-AS1 BMP8A SPRYD3 SDHAF2 PARP11 HDAC6 CYBA SEC22C AL731577.2 PRR14 ABI3 PER2 CD320 PSMD9 ZNF778-DT
ENSG00000228393 SPATA20 AC091965.1 HDAC5 ENSG00000228327 CREBZF ERO1A AP3D1 AMZ2 CASP10 HJURP ENSG00000167774 AL160313.1 GADD45A IFT54 TGFB1 MYH10 IFFO2 PASK KLHDC10 STRAP RRP8 ACADM NOL7 ZNF396
EP300-AS1 ELK3 CCDC61 DNAAF8 TBC1D22A TBC1D8 STAT5B GON7 DHH-AS1 HSF1 TRCR1 RALB ENSG00000276784 RPL9P2 AC005845.1 MYL5 APOLD1 ZNF827 TRNAU1AP PREX2 HPCAL1 PRMT2 ANAPC2 PRORP PFKFB3-AS1
SMG7 EIF4G2 SCAND1 TENT5C-DT UTRN FPGT-TNNI3K AL117379.1 ENSG00000234784 KCTD21 GSG1L MIR301B MTRF1L MT-CO3 NIBAN2 SLC38A7 ENC1 MMP14 ATAD3B RPLP0 MLST8 ENSG00000175841 LOC105369728 TWSG1-DT XAB2 FAM81A
ZNF805 CHMP1B ITPKC ZNF843 ENSG00000276116 METTL17 LIPT1 MYZAP STAB1 ENSG00000254732 ENSG00000259066 HOMEZ NDUFB2 ZW10 TBC1D10A ENSG00000253553 SCAMP1-AS1 NFS1 ENSG00000267475 KLHDC1 ENSG00000141979 ENSG00000272273 BCL9 MLF2 ANKRD27
CD55 IRGQ PCBP1 APBA3 ENSG00000144785 PLEC SIRT5 LINC01775 UCK2 EFHB LIG1 FGD6 TSR1 DNAJB5 PHOSPHO1 ENSG00000283590 DDI2 AJUBA MBNL2 NAMPT-AS1 PCGF1 FOXL1 AL035420.3 ARID4B WASH3P
LIG4 NKX3-1 HIF3A DUT METTL2A NARS2 GPAM RPIA ACYP1 AKIP1 KCTD16 PDE4B PARP1 SLC11A2 SBF2 TIPARP RBM12 CALD1 BCL6B ZC3H7A GART ENSG00000272741 NDUFA10 MIS18A C1D
ZNF8-DT LAX1 FKTN IPO13 ALDH18A1 CHMP3 CGAS PHLDB2 DAZAP2 AC117383.1 FHAD1 KIF1C HERPUD2 MFSD8 TMEM220 ZHX1 DNAJC28 AC093010.2 ITSN2 CS ENSG00000224647 AC008608.2 GEMIN7 DENND4A HAUS8
PTRH1 ACTL6A ILK ENSG00000200895 ENSG00000267059 DNAJB5-DT SLC30A6 SNX1 DRG2 AP2B1 AL162424.1 METTL9 ZHX3 GCNT1 DDX41 CLMAT3 SPRTN SETX AC008115.1 ZFP36 CATSPERD SAR1B COG2 DPEP2 ZBTB1
CABYR ENSG00000246323 ENSG00000203321 TNNC2 PHYH LOC105371956 DGCR6L LONP1 EMC7 COQ10A NVL TRIM5 TBCC NAT9 ITPRIP DLGAP1-AS6 PCDHGC3 SLC25A32 SEC23IP OPA3 MYOF RNU4-2 ELF1 AMN1-AS1 GEMIN5
ANTXR2 TRIM33 ENSG00000236936 CNPY4 ENSG00000263020 AC026191.1 SCAPER PRRC2C IL6 CHD1 TUBB ADGRE3 MICU1 VRK2 WDR7 FMNL3 SGSM3 AC026803.2 C2orf76 LONP2 IL1A GTF2H1 LRRC32 SUGT1P4-STRA6LP-CCDC180 AC092143.2
SENP8 ACBD3 CDC37L1 OCIAD1 AGPAT5 ENSG00000278013 BX255925.1 INTS6-AS1 FAM124B NECTIN3 PIGU ZSWIM7 MARCHF3 CDK6-AS1 PGF AC008764.6 PPAN FBXO33 FAM151B HEMK2 S100A1 RNF168 SNCG PRDX2 GLG1
SLC67A1 SULT1C4 RAB5B AFAP1 IQCK SLC38A2 REV3L ARHGAP26 PLSCR1 MIR3181 NFX1 SNX17 HTR1B NFATC1 RCC1 INTS13 ENSG00000270673 VRK1 CXCL5 AL357033.3 UQCRB UBAP2L PTX3 TMEM209 ZNF598
EPC2 PHACTR2 CTCF ABL1 ENSG00000267334 ADAT1 DUSP14 MRPL48 PPIL3 CHCHD2 RANBP10 AL591845.1 FNBP1 ENSG00000267519 EOLA1-DT ENSG00000271380 C22orf46P ENSG00000267314 FRMD4A ESM1 F3 AL355075.4 ITGA9-AS1 ZNF57 INTS3
PIGBOS1 ZNF581 ZFP41 AL358115.1 TXLNG PPP2R5B UBE2D3 RAB40C WDR47 NUP107 ZFYVE21 ENSG00000158169 SDR39U1 ZNF789 ZDHHC14 KLHDC3 RHOC UBL7 AC015911.2 AL354956.1 CIAO2B DUSP16 TRIM44 NFKB1 FRY
HELQ ADK ATP6V0A2 PKP4 CEBPG MAN1B1 ENSG00000267905 CAMK2G THAP9 RPS28 ST3GAL3 TTBK2 MBD3 ENSG00000270136 WAC ENSG00000273299 CLUH ORC5 ENSG00000256206 MRNIP ENSG00000277694 ARRDC3-AS1 SLC20A1 DENND6B ETV4
MSH6 PAIP2 RPS18 KRTAP5-AS1 RPL28 FKBP9 PHETA1 ZNF703 TIMM44 CLDN14 HSPA1A SLC35A2 WDR87 ENSG00000283619 PIGP SSU72-AS1 MIR3142HG DHX37 UBL3 STAG1 ERBB3 LOC124904154 AL358472.4 PCNA MRPS25
AC144836.1 KYAT3 MYO9A RNU6-653P ENSG00000273217 MYLIP ARL4A UPP1 CLIC4 ENSG00000255730 MYO9B KDM6B TLE6 M6PR EOLA1 RNVU1-3 CCDC122 PPP2CA C9orf85 PRPF6 TCP1 HDHD5 SLC30A6-DT TSPYL4 CCDC180
NHSL2 PRPSAP2 KCNQ1 DPH5 DOCK9 NOL3 DHRS3 CUL4A ZNF106 ENSG00000259595 GM2A HHAT ATL1 SZT2 NDUFC2-KCTD14 SERP1 ENSG00000228839 TPM3P9 MIATNB COX6B1 ENSG00000253552 MOB1A TMEM14C AC073896.4 MRPS31
FRMD6-AS1 THOC6 SVBP MAN1B1-DT CNKSR3 BDKRB2 WDR27 ZNF222 PPP1R12C LTAP1 THAP11 NEK8 ENSG00000229291 PCGF2 SNAPC1 AC006449.2 PIGG MTREX EML6 CASP3 PDLIM1 ZNF611 PEBP4 POP1 AL158152.2
UNKL ACAP1 ENSG00000226440 ENSG00000257303 CLMP ARHGEF7 ZFX-AS1 GRPEL1 DENND2D SPSB1 RTEL1 ISG20 MRPS33 ZNF565 SMIM7 KTN1 NEK9 RAD9B DCUN1D5 HIVEP1 FAM167B SPPL2B CDK11A IKBKB PHF7
GADD45B NRDC G3BP1 MBOAT1 IQCK-AS1 CD151 ENSG00000228974 CCDC87 JTB-DT YAE1 TRAP1 SURF4 VPS72 CASKIN2 URM1 ENSG00000258017 ENSG00000223635 VPS28 RPL23AP79 RNF139-DT ENSG00000260778 ENSG00000271335 ENSG00000232065 PRKAA1 LINC00636
UBE2D2 CNOT2 MYO1B AL136982.7 BTN2A3P ANXA3 SCMH1 B3GAT3 MXI1 LINC03011 AF129075.2 COL19A1 AC104984.1 SNHG32 AP001062.2 TET3 SLC2A10 FGF12 AL158151.3 DMTN SPHK1 ERBIN ACBD4 FRG1 AL359258.2
CZIB PRKAR2A OGFOD3 CDC37L1-DT GLRX3 ZBTB26 SUPT4H1 ZGRF1 C1orf220 PTMS TIGD7 TMEM220-AS1 NIPSNAP2 NUDCD1 PAPSS1 USE1 MAGT1 GRAMD1A ENSG00000260455 RPL9P24 ENSG00000279117 COPS3 ZSCAN5A TSNAX-DT EFNA3
ENSG00000281348 FAM185A TSGA10 SLC7A7 PROSER3 ALKBH2 VAMP1 UQCR10 RABGAP1L-DT HARBI1 NCEH1 FAM193B NARS1 SCARF1 MIDEAS-AS1 CACNB3 CCT4 ENSG00000164053 FLCN ZNF653 ENSG00000248121 PHF13 AQP7 DENND6A AP002761.4
RPL7 PAFAH1B3 BRMS1 NDC1 PELI3 NHEJ1 EXOC3L1 SETD9 LOC124901405 BRI3 KPNA4 TAF4B BBLN IFIT1 POLR2H AHCYL2 SLC2A4RG NR1H2 RBM42 VMA22 IGSF9 TWF1 DMAC2 SIRAL1 HSPB1
GPX4 TXNDC15 UBA52 C14orf93 MTND5P11 CLPB ENSG00000267676 MRC2 ZBBX JAGN1 SHC1 HBEGF ENSG00000269859 ENSG00000250600 GET1 GARIN1B COMMD1 IGF2BP1 SARS2 RIDA THOP1 PEX14 ATN1 AC104521.1 ENSG00000255663
INTS4 NTRAS TM4SF1 AC010654.1 ENSG00000224043 AC023908.1 CD82 RPS7 UQCRC2 PKM GMFB NELFB DTL ENSG00000228404 ENSG00000258790 MEN1 NCOA1 AC090826.2 AKAP1-DT CREB3L4 IBA57-DT DNAAF1 GFOD2 SIRAL2 EPHB2
CREBL2 MMAB RNASEH1-DT ENSG00000236021 LSM7 TCP11L1 TFAP4 AC006159.1 ASAP3 IGHMBP2 ACIN1 CAMK4 ANXA11 AC073957.1 ENSG00000271855 TMEM160 ENSG00000271200 CAVIN2 SF3B4 BKGD METRN XBP1 RAB7A SNX4 CHMP1A
CSF1 IK CNOT12 RC3H1-DT VDR NLGN2 OCEL1 ARL16 TRNP1 AC110285.6 PRICKLE3 TUT7 DNPH1 ENSG00000264668 ARFGEF1-DT AL008635.1 GIPC2 LINC01843 TRIM37 GOLPH3 ENSG00000230438 ENSG00000260669 PCNX3 TAF13 RDUR
ACAD9 NDFIP2 CLTB TTC12 CHKB-DT ENSG00000279691 PLAT KLHL6 EGLN2 EPC1-AS1 MED14 CD68 POU2F1 BMAL2 H1-2 CDC42BPB GCC2-AS1 FAM110A RAB11FIP2 DDIT4 DIDO1 APP-DT ASB7 NRGN ZNF721
MAST2 AC145285.3 RPS6KB1 ALKBH3-AS1 LLGL1 L2HGDH TESK2 MRPL44 PGP ZNF670-ZNF695 ENSG00000225730 ENSG00000274864 H1-5 PLK2 DECR2 DDX56 AD000671.3 PIAS3 IQCC FSAF1 MAP7D1 RASSF3 MPDZ NARF-AS2 ZBTB49
NAXE SNAP29 AC132872.1 PURB RP1 NFATC2IP FKBP10 COX5B ZCWPW1 TBC1D9 RNF152 SLC12A9-AS1 LARS1 TRMT10C ATP13A2 ALDH16A1 ATP2B1 PALD1 TPST2 HRAS C1QTNF5 TSPAN4 MRPL46 LOC105369885 TMTC2
ENSG00000240063 ITGA6 EZR ENSG00000274760 GEMIN8 DCXR-DT SLFNL1-AS1 TRAPPC6A PRCD UEVLD ENSG00000267952 LRRC8C USP47 TUBGCP6 APRT ENSG00000272822 AC112220.2 MT1E KRIT1 LRRIQ3 RELB ENSG00000271991 RNU1-1 TAOK1 BACH2
HENMT1 AC016738.1 ANKRD17 LOC124905119 SSH1 TEAD1 CLK1 AC024267.6 PDE4C MRPL18 EHD4-AS1 SLAIN2 CSTF3-DT EIF5B THADA PSIP1 MCM3AP-AS1 BLTP2 MARCKS RRAS AL161756.1 NLRC5 TNFRSF9 APC2 PWWP2A
RGL2 ENSG00000170919 AL445123.1 SMARCD1 HNRNPL ZNF692-DT AHCY CISD3 LINC03235 PMPCA ORAI1 PRPF3 DSN1 ENSG00000281039 LTV1 RACK1 CP STAT3 AL138762.1 ENSG00000197536 ENSG00000258653 SDC4 ATF7 CKS2 PCNT
RPL10 ATP6V0E1 DAZAP1 EPB41 ENSG00000267477 FUNDC2 CAMKMT SPART-AS1 PRR29 MEIS1 ZNF174 AC016257.1 ENSG00000266202 PSMA6 ENSG00000282840 LOC101928093 FAM167A CFAP418-AS1 GRK5-AS1 AC053503.5 PPDPF PSPH JMJD7-PLA2G4B BICD1 C1orf216
PPP1R15A HIBADH PNPLA2 FBXO11 ARHGEF40 ENY2 IPO11 POLI EXTL2 TCTN1 ZNF235 TOMM6 RPS2 COPS7A YARS1 AC098850.2 BHLHE40 LINC01356 BCKDHA SNORD25 CLCN7 ENSG00000261071 TOB1-AS1 WDR46 MSANTD2-AS1
AL357078.1 CPEB3 AC073263.2 THAP9-AS1 ENSG00000262633 MACIR SNRPB SYNPO2 ENSG00000271784 YY1AP1 CLMB ING1 ENSG00000250666 GNPNAT1 PTP4A1 EHHADH ENSG00000267140 SUFU MRPL38 AC074344.2 ZNF24 TRIM27 PTDSS1 TMA7 EID2B
SDF2L1 PYGO2 MARK4 SQLE ZNF180 ZNF181 AP000640.1 C7orf25 CENPT MAML1 CAV2 KRT10 LRRC1 IMMP2L KRT7 WAPL DENND4B ARHGEF17 TATDN2 SLC26A4 MOGS SIRT6 PPP4R3A DLST UBE2B
GPR3 RTF1 PCBP1-AS1 PPM1J RB1 ENSG00000168852 NRP2 SNORA78 PI16 MRPL20-AS1 HS6ST3 BNIP3L LHFPL6 ENSG00000262879 SRA1 WWTR1-AS1 REXO2 ENSG00000267282 CX3CL1 SPIN2B BHLHE41 TRIP12 TTC23L-AS1 GADD45GIP1 DDX24
ZNF766 EDC4 AC106028.2 STX3 AP003068.1 TTYH3 LCA5L AC007950.2 TM9SF2 MIB1 HSPA9 ENSG00000119812 SOWAHC ITGA10 AL359878.1 CXXC1 ZFAND2B AL135960.1 RNU6-564P AURKB VPS26C AC011495.3 PPIH DENND4C RPL11
NAV1 AL161937.1 TRPC4AP AC064836.2 ENSG00000227436 LINC01635 LINC00467 SCYL2 FGFR1OP2 DEGS1 H2AC8 YWHAG EXOC7 SIRT1 MTMR9 CDK17 PWP1 CEP192 AC009133.4 ALAD CALR HCFC1 MNT WIPI1 ENSG00000236677
CXXC5 SEPTIN7 CZIB-DT CNGA4 ENSG00000237945 FLJ33534 PIF1 MT-TH GGA1 ZNF543 SMAD3 COL16A1 ACSL3 ENSG00000258256 STIM2-AS1 AL138831.1 BFSP1 METTL25 GATC MDM4 MTHFS TXNRD2 FGGY ENSG00000271741 ENSG00000224032
CD27-AS1 C5orf15 ZC3H13 BUD23 VTA1 AC025766.1 DDX6 TNPO1 FKBP5 RN7SL36P RNPEPL1 MIR6780B LINC01132 ENSG00000266929 TPCN1 NAP1L4 TXNDC9 STRN4 MRM3 JUNB PRDX5 LMBR1L PDF RAPGEF4 DNAJB6
TMED7 PDCL3 DDX51 SNRPC LOC105376060 ZMYND19 TMEM232 AKT1S1 UBP1 JMJD6 SPATA7 TEX10 ENSG00000254860 B4GALT4 BORCS5 INO80B-WBP1 TIMMDC1 PICART1 TBL3 ELN-AS1 H4C1 AKAP8 SMIM2-AS1 AC128709.1 CIP2A
CDC42EP4 SUCLA2-AS1 AC004461.2 RPAP3 SLC41A1 LINC00863 C19orf38 ENSG00000140650 AL590787.1 C6orf136 BMI1 TMEM33 ZFYVE26 SYNPO GAB1 SCFD1 GRHL1 LYSMD3 SS18 UBXN1 PALS2 CLOCK DAGLB SMTN SECISBP2
SPRY4 CCNH NUP153 AKAP2 LMOD1 MEA1 MTCL1 MSH5 ENSG00000215447 ZNF597 FOXA3 WDFY3-AS2 NKTR LOC102723324 ENSG00000232022 NFKB2 NGEF ZNF782 TXNDC12 ANKLE2 AC022364.1 DCUN1D3 ZMYM6 CATSPERE USF1
TMEM175 ZNF552 TRIO ENSG00000254780 PPFIA3 MOB3A SCLT1 ATG7 ABCA4 CD101-AS1 RIMOC1 AC073283.2 TUBA1B MIR5188 DIS3 KBTBD4 SMAD3-AS1 EHBP1 FOXC2 COLGALT1 LOC124904686 TRAC EEIG1 WDR11-DT KLHL21
TNFSF13 NPTN RTN2 MAZ RSRC1 NPAT THAP6 BLCAP BISPR HNRNPA1 MIR27A ZNF221 DRC8 RPL37A PDPR FGF1 ARHGEF10 PNRC2 KIAA0232 IL7R TENT5A TNFRSF6B MAFG URGCP ENSG00000225981
CHD9 PMAIP1 TRIM14 NTAN1 ODAD3 PARVA RPL23A MFSD6 CFAP298-TCP10L ZNF138 WNT10A ANKEF1 AMOTL1 ETFBKMT ZNF583 TMEM167B HNRNPLL SHROOM3 SLFN13 LOC124909376 LOC105274304 PIK3CD-AS2 STN1 ARRB1 AC022509.3
SHMT2 LINC00881 FLYWCH2 ENSG00000242242 SPHK2 IQGAP1 MYDGF ERF FAM133B ADI1 ENSG00000213160 NRF1 MRPL19 SUCO NTN1 KCNAB3 LINC01638 AC120498.9 CAPNS1 RARRES1 CMTM7 TBCD LINC02915 THBS3 ERCC2
NFATC3 LRRC74B PANO1 CARF OSBPL3 FAAP20 MIR3622B CPAMD8 TNKS2 GABPB1 SNRPD3 NEK2-DT ZNF460-AS1 VPS13B-DT QTRT1 ENSG00000279489 CD99 ENSG00000227036 DPH1 PACC1 SAP18 EEF1AKMT1 ENSG00000272617 AC016405.2 CEP19
SFI1 SH3GL1 SPECC1L-ADORA2A SLCO4A1 EIF1AX SLC12A9 ENSG00000265008 ENSG00000256407 SNX5 SLC6A4 UBN1 CSRP1 SNORD84 TMEM184C ENSG00000156273 SNORD59A WDTC1 TDP2 IFNGR2 APP RARS1 CHMP2A AC025287.2 ZSCAN10 VMA12
MYO1C PATL1 SNAPIN DENND3 DLG1 TCF25 AC016722.1 ACLY PPM1G FZD6 PPP2R1B LYVE1 SIRT2 CLCN2 GOLM2 TDRKH-AS1 SNORD45C MAN2B1 ENSG00000275294 ALOXE3 CLCN6 MYL6 TTC7A ABCA7 NOXA1
PLEKHM3 COL8A1 ENSG00000242147 COMMD5 LOC100996437 CDC14A BEND3 ENSG00000257052 PPP1R7 CSK LINC02366 CRTC1 PGAP6 ARF3 LOC107986178 NRAV RCN1 MIIP HSPA13 GPR107 SNORA57 LOC105373418 PCIF1 ZNF621 TMCC3
GSAP C6orf89 NIPAL4 RPS27L SNORD43 TSC22D3 PLVAP LOC100420247 EFCC1 MIR4479 SEPTIN9 TAX1BP1 CLCN4 NOA1 AP001189.5 MIGA2 ENSG00000267583 FLRT2 RNVU1-18 HACL2 H2AZ2 AC068724.1 ENSG00000184220 ENSG00000253395 AC118553.1
HINFP COQ9 SRSF5 CEP95 CTDSP1 ENSG00000281501 LMAN2 IST1 DYRK3 ZBTB11-AS1 RPL6 SYDE1 ZNF8 INTS7 PPP1R16A RNVU1-27 RBM34 WAPL-DT AL669970.2 FAM161A KIF23-AS1 RPGRIP1L ALKBH4 PRRT2 ZSCAN5A-AS1
POLR3C RPL22 AC087752.3 ENSG00000256514 COPG2 ROCK1P1 LRRFIP1 CYB561D1 XNDC1N GARIN5A ZNF775 NOL11 SKAP2 CFAP53 FAUP4 CCL20 SDCBP2-AS1 ST3GAL6 VAX2 AHR RNVU1-28 HIST1H3B ZNF266 AC092720.1 NDUFV1
DAG1 GMPR2 CERCAM DEPDC4 DOCK10 PRKD2 RNU11 GNA11 AC018653.1 SLC9A1 CTTNBP2NL FAM221A AC091096.1 HCG20 FLNB ABHD10 SRBD1 TLE4 MTCO3P12 CLDN5 ESRRA SNORA13 NAA15 ENSG00000247199 TUBG2
DHX30 TPP1 ARL6 ZNF557 PPFIA4 PCYOX1 LIN54 PLEKHA3 DAND5 NELFA SNUPN CCNG2 SGTA RBX1 ENDOD1 ENTPD7 LRRC45 PCDH1 ENSG00000267582 DHX29 TSC22D4 MIR6853 NFRKB UBR5 CCDC88A
TM4SF19-AS1 PIAS4 AC018926.2 ENSG00000224666 AL138831.2 FNBP4 PCNX1 HIF1AN CD99P1 CLYBL PPIL4 FEM1B HACE1 TINAGL1 ARRB2 ABHD17A ROPN1L BNC2-AS1 LOC105375743 PRIM2 XTBD1 LOC127814295 CDC50A ZSWIM4 BTG3
PPP1R3B-AS1 CLDN6 THAP7-AS1 PFDN6 CNBP PEPD ZNF689 TIAL1 STAT6 TARBP2 SERTAD2 OSCP1 SMPD1 SDCBP POC5 SLC7A6OS MICOS13 XXYLT1 LRRC27 TRIB2 BBOF1 CAPN5 LTBP3 TVP23B ZNF146
EDEM1 ERRFI1 OPA1 TIMM21 AC024575.1 CLU NAGK PHF23 ENSG00000272172 DSTYK GIT1 TLK1 ENSG00000245958 TMEM243 TRAPPC2B ASAP2 CBX5 SH3BGR KANSL1L SNX33 ECH1 PPP1R3B UPK3A ESPL1 RETREG2
PLLP PLPP4 ENSG00000246560 AC006449.6 ZNF488 ZNF263 LINC02590 ENSG00000225806 AC022916.1 ABL2 BCKDK ETFB CCNK CLASRP MROH8 PTPN11 HARS2 MARF1 OPTN ENTPD6 UNK TMEM144 SERPINB9 ANP32A CCDC93
COMMD2 TAMALIN JPT1 MICALL1 PARAIL PRKRA SNORD60 CHRAC1 FAM13A CTPS1 AC103769.1 FAM78A ENSG00000106540 PTPN23-DT LETM2 RUFY1 SNHG29 KHNYN LINS1 AC137590.2 SCAMP1 TOR4A STAG3L5P RIOK3 NPHP1
NDUFV2 ENSG00000262481 THEM4 CLPP SPINDOC RRP1B HEBP2 AF124730.1 SUGP1 AC104695.4 SPTY2D1 C19orf73 ZNF668 TLE1-DT CRACR2B C1orf50 BUD31 ENSG00000232480 NGRN STC2 GEMIN4 IFT20 NAMPT PCLAF RPL21P29
IL11RA PAPLN CD83 MAGI1 TIMM8B DISC1 RAD23B TNRC6C SAMD14 DGAT2-DT CLCF1 NAA25 GNPTAB TOR1AIP2 TMEM43 LINC03052 SEC11A CHP1 EPB41L3 HOXB5 FAM222B MINDY2-DT MGST1 HEATR5B ARIH2
ENSG00000214900 SPRED2 ENSG00000263293 ACAD11 RPS3 SS18L2 OTUD1 GTF2E1 MMUT ZNF14 BOP1 LRCH1 BMP2K ELAC1 MIR5093 ENSG00000233806 WSB2 EIF3K RFC2 RPS6 ZAR1L NCAPH2 CILP2 GALNT7 HSPA1L
TNRC6B IFT80 RPS11 AC136475.5 DIS3L2 DGCR8 TTC32 AL121761.1 METTL25B SLX4IP CNOT7 SF3B1 RAB8A AL136115.1 RPS3A NCOA5 FAN1 AC010542.2 EIF2AK4 MGRN1 SRGAP1 CFAP418 EIF2S1 GLIS2-AS1 WDR81
BBS7 ARHGAP19-SLIT1 CCT6A RPL13A XPA ARPC3 MAPKAP1 PDS5A YTHDF1 SRF HCG25 CUL9 CC2D1B BAZ1A DUS3L LOC124900372 ARID3B PAFAH1B1 HEXD PGLS AP001453.1 SPAG5 MIB2 METTL16 PDE7A
MIR4482 SETD1A KLHL18 LRIG2-DT MRPL21 MRPL4 AGPAT3 ILRUN-AS1 H2BC10 C4orf46 XPO5 RASD2 FDPS ENSG00000213888 ENSG00000267385 EIF4B SS18L1 NPRL3 NUP85 ZNF609 COA8 ENSG00000272645 PGM2L1 PROCR IBA57
RAB24 AL137060.3 IGF2BP2 C1orf56 POLR3GL ENSG00000229931 PHF14 ZNF517 CMC1 ANKRD36C POLR2F ESYT3 SENP1 D2HGDH PPP1R14B LOC124904890 LARP4B PSMD14 AL049780.2 TSNAXIP1 MPRIP LOC124904695 EED LZIC TOX4
TAF9 KBTBD7 SGMS1 STYXL1 PDE6D COBLL1 MVP ENSG00000255104 MALT1 H2AC20 CBR3-AS1 CIMIP4 WLS CAPS2 PSMC4 RAB18 ENSG00000260927 RNU6-1276P HMGXB4 ENSG00000166272 AMPD2 SH3TC2-DT THBD ENSG00000268790 CASTOR3P
ANKHD1 RHEBL1 ENSG00000269303 ZNF276 CYSTM1 ATP6V1G2 HMGN4 TUFT1 IMP4 VAMP8 RNU6-826P RPL18 RPL37A-DT UBR1 ENSG00000249650 MELTF-AS1 CGGBP1 LOC124900193 ENSG00000283234 DNM1L LNPEP TALDO1 SNHG10 PPM1N NR4A1
SLC35D1 SSBP3 EXOSC9 SAMD4A OGG1 ETS2 OGFOD2 ST6GALNAC6 SUB1 CARD8 AFF1 AL590302.1 LINC00964 MON1B RGS9 LIN37 FEZ2 NALT1 REV1 HOOK3 ZNF473 NUP54 ENSG00000230695 CHML POFUT4
ZBTB4 LINC01925 HECTD1 NIP7 DDX19A-DT PRKCI RAB6A MTHFD1L RPL27A VRK3 H4C2 NDUFAF7 AC134349.1 PLEKHG2 NABP1 TFPI SIDT2 SKIDA1 COQ8B RAB1B SEPTIN10 NR2F1 NUDCD3 ENSG00000276087 WDR73
ZKSCAN5 STX12 EXOSC7 ECI2-DT GATM ENSG00000196295 AC103740.2 DBP HYPK ENSG00000260430 POLR1G SYNE3-AS1 ANKFY1 AP000781.1 ANAPC11 PSD AC132872.2 ATF5 NDUFS7 CDKN1B WDR3 ENSG00000124593 AC006450.1 MAD2L1 METTL1
ENSG00000232698 FLNA DBT IQCH-AS1 CA5B RNF145 KICS2 JOSD2 AL136301.1 TNFRSF10A-DT SPATC1L ENSG00000268364 DUSP12 LUC7L2 SSH2 AC108134.2 REXO5 LRP3 USP31 MAX AL031710.2 ENSG00000258691 TPMT MIR1915 CAMTA2
THAP4 SLC25A44 METAP1D ASCC1 CEP162 PAK4 ACACA NSFL1C C10orf143 NAA50 USP7 SMARCC2 ENSG00000280003 PIP4K2B HSP90AB1 ENSG00000273812 AL157904.1 CPNE7 RAB27A UNC119B CDC42EP1 LEPROT PMF1-BGLAP RPUSD4 UNC13B
BCL7B HDHD2 SSR4 POLR1A ENSG00000271938 ZNF282 DPH7 ZNF232 BCDIN3D NUTM2A-AS1 LIMD2 ENSG00000228144 MTERF3 NMRAL1 SOD2 LOC124900430 ENSG00000258569 ENSG00000254692 CD59 DHX40 ENSG00000233058 ENSG00000231980 GATD1 YES1 SLC3A2
TRIM25 RAB35 UBE2L3 ENSG00000256591 AC008738.1 IDI1 ZNF555 IRF2BPL LOC124903931 MPI SHLD2 ZBTB11 MTX2 LDB1 AC015912.3 SETDB1 NRM SRFBP1 ARHGEF3 USP35 NRSN2 TTBK1 ANKAR SDCCAG8 ARL2
DSE RXFP1 SLC9A3P2 ZFAND3 AARS2 ENO3 ZNF250 LIMA1 BRAF AZIN1 ANKRD24 TRAPPC2L PIH1D1 ENSG00000240006 CCDC3 PPP1R35 IQCH ENSG00000281548 RPGR ENSG00000271949 NSMCE1 RAB8B DR1 MRPS24 CYTH2
AKT2 ZBED4 PCBP2 MIR3193 RHBDD2 ENSG00000203441 PIKFYVE ENSG00000238290 RPL7AP47 CEP126 PSMD11 TRIT1 PIH1D2 SDF2 HHIP-AS1 NOB1 EMC3 ITGB1 LOC124902923 RCBTB2 ZNF34 MUS81 ERG PPP1R13L HELLS
AC003092.1 TRIM56 COPS6 NCBP2AS2 ENSG00000271727 KEAP1 AL109976.1 H3-3A STRN3 HMMR RN7SKP175 ENSG00000273674 LAMTOR1 SYNJ2 YBX3 AC011815.1 KLHL28 DCAF17 AP003119.3 MRPL9 MED4 MIR6892 BAIAP2-DT HECTD3 BAG5
ZNF687 RC3H2 ETF1 LINC03015 CDK10 ZNF786 AC114956.3 SLC25A11 MOCS2 MAP2K3 LAMA4 IFFO1 ENSG00000260018 CRY1 MORF4L1 RPL32 DNAJC27-AS1 NOL4 CCDC25 AC127002.2 SLC6A6 OSBPL8 SNAPC5 IVNS1ABP CXCL10
DCP1A TCIM MORN1 TNFSF9 SOS1 SCAMP4 ITGB1-DT BLOC1S6 FKTN-AS1 C1QTNF1-AS1 CDC73 ENSG00000256500 ZNF740 SIRT3 MT-TS2 COX18 MIR3913-1 AC114271.1 WBP2 ENSG00000251184 VPS11 NUP43 TBC1D15 RPL22L1 ANKRD16
CYP27A1 CCNL2 PITHD1 PPA1 ENSG00000234062 DNAI4 SART1 PRRG2 ERI2 ZNF438 SLC9A5 MAML3 AC079336.1 MED21 RPS24 PEX1 LOC124905716 ATP6V0B SETD5 NDUFA3 UMPS LOC105372295 EMC8 CARD14 ALG10
AC010271.2 ANKHD1-EIF4EBP3 TMEM41A DNAJA3 SEPTIN7-DT AC008875.1 USP48 AC135050.5 SERPINE2 MIR766 CORO7-PAM16 DYNLT2B ARPC2 MYBL1 RNVU1-15 CDC26 AC245014.3 P4HA2 TRIM41 SPATA2L ZC2HC1C SRD5A3 BCAP29 TOP3A AL358473.1
TRIAP1 ABHD8 NDFIP2-AS1 AC104506.1 GDE1 LINC02068 SKIL TSSC4 NICN1 OGDH C9orf163 RAB3D CARS1 CSF2RB RARS2 WARS2 AMPD3 TRIP4 NEURL2 TBC1D16 MIDN PSPC1 RPP14 RIF1 LSM14B
PUF60 ATPAF1 ENSG00000258568 NFIB ADSS2 LURAP1L-AS1 BBC3 EIF4H ZNF219 ADAMTS7 ZDHHC24 LINC01271 KDM4A SBF2-AS1 DYNLT5 KAT5 ENSG00000279753 DDX27 SNX15 LINC00877 CKLF ENSG00000279539 COPA RFC5 SH3RF2
PFKFB4 AC010761.5 BAG6 SMC3 MAPK8 TMEM106A RBBP8 ATAD2B ATF7-NPFF LXN ARAP3 NBEAL2 CASP2 PSMD13 OSGIN1 COX7A2L HMOX2 GPR137 SMIM29 CTBP1 NOC4L RNF24 DNMBP-AS1 SDHD ENSG00000120709
NR4A2 ENSG00000281741 LDLRAP1 RNF126 VPS9D1 PEX3 C17orf75 NOP56 IPO5 FIGNL2-DT SRSF3 ZC3H4 EPHX1 SNAP47 RXRA NHERF2 RPA3 RPP40 B9D1 MARCHF10-AS1 TXLNB UBE2Q1 CIDEB COG3 ZNF507
AL021408.1 POMK ZC3H8 PCNX4 EIF3L SYVN1 RESF1 FASTKD5 AL049597.2 RMND5B DNTTIP2 RHOBTB1 LRRC8B ENSA CTHRC1 TGILR BDNF-AS RTN3 INPP5F LOC124904642 HIVEP3 PPP1R16B TMEM91 AC106739.1 ENSG00000280161
ACY1 TCF19 FAM50B NUDT1 GALK1 SLC33A1 FBXW5 PCDH12 DCPH1 AC021422.1 ECE1 SH3BP2 TRIP11 MORC2 RABIF TRMT1 SH3GLB1 DNAH14 LINC01852 PDPK1 ZNF225-AS1 SPTLC2 SAFB PROCA1 ENSG00000233246
ADAM17 APTR PANK3 LOC124902769 MTHFR ATP5MC1 JMJD4 LIN52 ALDH1A2 SNORD95 GAPDH CSNK1E PCMTD1 RAD54B TNFAIP1 RASSF1-AS1 SSR2 RAP2A DERL2 API5 OSBP2 SSC4D CPNE8 HSPA4L ASNSD1
AL137802.2 TARS1 RFX5-AS1 CUL2 GGCX NINJ1 NCBP2 ZNF251 MIRLET7IHG BSG GCOM1 CST3 GLIPR2 PALB2 COL25A1-DT AC134043.2 RPS21 IFNGR1 CCNI NCOR2 FBN1 TLCD1 GFPT2 YAP1-DT EDC3
ENSG00000280326 SLU7 NBPF25P GNA13 EEF1A1 APPL1 ASPH STK38 ENSG00000260342 PDXP MCM3AP UBE2N MAD1L1 QTMAN LOC101926907 ARVCF ZNF875 FBF1 ZCCHC2 FBXO15 ECHS1 USPL1 PDCD6 ZNF324 DCAF8
MTMR3 PPP4R3B GTF2H3 PSME2 NFXL1 LINC02018 ENSG00000283208 SNHG8 HNRNPH1 AL157813.1 MLF1-DT ATM ATP9B AKAP1 TMEM123-DT BBS12 SLC25A28 MLX CXCL1 MZF1 MRPS21 NSUN4 PHF19 ENSG00000176124 ARL6IP4
AC134772.1 NCOA2 UBE2H ARHGEF15 ENSG00000228015 KDSR-DT SH3BP1 ADGRF3 PXN-AS1 KCNQ4 ARHGAP19 RAPH1 PPM1A AC243547.2 ATP6AP1-DT CDPF1 EPC1 ENSG00000234494 ENSG00000282682 UBTF GBA1 ZNF436 TMEM230 ACOT9 ZNF77
PPFIBP2 PDE4DIPP6 GJA4 SLC35B1 SERINC1 MIR5696 AC016773.1 COL12A1 MRPL53 SPAG7 NUSAP1 B3GALT9 KDM8 ESCO1 ANKRD13A SNPH ABLIM1 MRPL17 IL4I1 NFKBID IGF1R NMNAT2 ASXL1 MAT2B NFE2L2
ALKBH5 ENSG00000255507 AGGF1 ELOA RBPMS RASAL2 SMAD7 FNIP1 MORN5 FTO STXBP5-AS1 USP49 NELFE RPS10-NUDT3 ARHGAP20 UFD1 AC010198.1 FHL3 MIDEAS FICD HTR2B TRABD RBKS ENSG00000228958 ENSG00000228323
SAXO1 ENSG00000158747 RCAN1 MKI67 SREBF1 CXCL6 PDXK VPS37B SOX13 BTF3L4 TPST1 ENSG00000263307 AL031428.1 MXD1 CUL7 SRGAP3 TRIB3 CNN2 RBM26-AS1 TENT4A ENSG00000264148 VSIR NEDD4L GPX1 PJVK
ENSG00000253105 UBR2 ENSG00000249572 PIGW AC051649.1 PARK7 ARRDC1 TCTN3 BANF1 SLIT2 IPO7 ENSG00000253720 TAGLN2 AUNIP PHF12 EIF4EBP3 ENSG00000267261 MIR3155A B3GALT6 DBN1 GPANK1 DUSP1 UBAP1 BMP2K-DT WDPCP
RPP25L CBR1 UBAC1 ENSG00000227482 EGFL7 AP003419.2 SCAMP2 MAN1C1 BTG2 NANOS3 ACOT8 PTTG1IP NAV2 ARSA ENSG00000212978 ZNF397 ENSG00000280987 RAD52 IFT122 CKAP5 ACOT7 ARMC7 ENSG00000261884 ACKR2 RAB13
ENSG00000260093 RGS12 INPP5B LDLRAD4 RRN3 ZNF345 ETV5 ENSG00000233509 S100A3 ENSG00000253320 PLEKHB2 CRTC3-AS1 AL365436.2 LRRC78P ENSG00000233255 RPL26L1-AS1 ADD1 STX7 ENSG00000204060 MRPL37 MIR4638 POLR2C NEDD9 ENSG00000223725 RAB32
AC108134.3 ZNF623 ENSG00000215878 SYNGR3 LOC100422399 LINC01671 ENSG00000203709 MPHOSPH10 CNOT9 TSEN54 NLRP1 GATA2 ASB6 ENSG00000244036 TECPR1 NUP160 HIBCH AC005324.5 TMEM258 TCTA AC112907.3 ATP13A4 KCTD21-AS1 TMEM11-DT ENSG00000269590
PPP1R12B ENSG00000255432 DENND2C ACOX3 ENSG00000269019 AP4E1 GPN3 ENSG00000235997 CCL24 LOC124900414 MACROH2A1 LASP1 RRAD BNIP2 ENSG00000259799 LINC03009 ENSG00000253917 ABCC4 STK32C VMAC NFE2L3 DRD4 EGFLAM-AS5 ATP23 ENSG00000278952
RNU6-992P EGOT NET1 FSTL1 UGGT1 SNORD46 RSPH14 B3GALNT2 SH2B3 UPF3B PRPF38B SIAH1 MED26 ARID1B LINC00426 ADAMTS18 TRIM13 EPS8 ULK4 ENSG00000253852 AC100793.2 LRBA CNTNAP1 PTPN12 EMSY
MYL12A GOPC CDC37 FKBP2 CYRIB FBXW11 ZNF281 LMF2 PLGRKT PPP1R37 SPTLC1 ZNF436-AS1 DDX3X PI4KA GIGYF2 PDE4D-AS1 LAMB3 SIPA1 TTLL11-IT1 RRM2 ENSG00000255439 CDV3 MERTK ENSG00000260101 MAEA
AP2A2 MPC1 KDM1A ENSG00000273167 UIMC1 POP4 LOC100419318 EVC MAP3K7 DDX31 SERTAD3 AQR DPYSL2 RNU6ATAC32P SOX17 KIF2C AC104564.4 NR1I2 GCAT GPATCH8 CD72 SNHG33 TKFC DESI1 ENSG00000244619
COQ10B NCK1 RAPGEF1 AC013565.3 YJU2 TMEM87B LINC01990 CNOT10 CLDND1 RN7SL521P STRN ALG6 EZH1 CYB5R3 PRPF18 CDR2L ANKRD13B CCN1 DUSP28 LIAS FBXO38 PRADC1 AC023790.2 PSMD7-DT ENSG00000264187
SMIM14-DT MIR3200 WWP2 PHF20 TMED7-TICAM2 NPC2 ERVFRD-1 PHOSPHO2 TMEM116 PNO1 ENSG00000223799 ENSG00000258674 ERLN ENSG00000236519 SNORA26 EWSR1 ENSG00000250938 PDHX SLC39A9 CD109 ENSG00000228265 RAB5C RLF OAT LINC03014
L3MBTL2 COQ7-DT ZNRF1 LINC02753 SEH1L MPC2 TOP6BL RNFT2 ABLIM2 KLHL11 BMS1P4 SUGCT RASIP1 MATCAP1 HEATR5A CD81 COPS4 PPM1M ARMC6 TMEM129 LARP4 NOP14 MAGI2 TMEM203 TARS2
ACTN3 HSF2BP ENSG00000257355 DVL2 VPS52 RP9P ENSG00000280152 DDIT4-AS1 AC009126.1 GEN1 TAF7 MT1X ATXN1L AC009961.1 NR6A1 YME1L1 ARL13B PTPRG SYS1 SUMO2 MKRN2 ENSG00000270604 DEDD GSK3A GNAT2
MANBAL DAPK3 ENSG00000263884 TMEM39A OAZ1 PLOD2 AC004825.2 DEPP1 STK10 ZNF91 LRP2BP LIMD1 RNF4 ENSG00000272752 CNPPD1 CCDC127 GPATCH11 ESCO2 GSTM3 AC104662.2 BAD FAM76B CCDC57 SAP30BP-AS1 RNF169
DYNC2I2 LINC02863 PURA NEK7 FSTL3 GSPT1 CSNK2B AC015813.1 PSMB6 IFIH1 MBLAC2 CHCHD4 ZBTB37 GUCY1B2 OTUD7B POLR1C NDUFA2 BNC1 AC012313.7 GDPD1 ENSG00000250061 INPP1 TGFBI HOXD8 AL109614.1
AC090970.2 ORC2 ZC3H12A ADPGK ENSG00000244300 TAF12 CUL4B TPX2 GOSR2 FAM111A ZSCAN2 PPP4R3B-DT BIRC2 GANAB PTCD2 GLB1L MIRLET7I TRIM28 CBLN3 KITLG USP40 TCP11L2 LINC01972 PIGN FRA10AC1
P2RX2 C4orf36 DCUN1D1 AP3M1 NFIX PDZD2 TACC1 CSNK1D PSMA1 EMC1-AS1 VWA7 THBS1 AC012150.1 EMC2 SLC25A25 DUSP6 ARL2BP AC022154.1 TAP2 ZNF114 TJP2 GMCL1 TTC3 ENSG00000262583 TMED4
CCHCR1 BLOC1S1 TBXAS1 RWDD1 ADAT3 KRT80 NFE2L1-DT CACNG6 CASQ1 H2BC3 CCDC125 UBXN4 WDR37 ENSG00000271002 LMNB2 ENSG00000275646 ARF4 PSMA4 PERP TCERG1 FIS1 USP12 ABHD18 VIRMA AL391069.3
ZNF189 STOML1 SNORD15A CAV2-DT AAAS CCDC82 DGLUCY ENSG00000197182 H2AZ1 PHTF2 MAN2C1 AL049536.1 AC022784.3 YARS2 TTC16 USP32 HSPD1 NUMBL ENSG00000276991 MYCBP2-AS1 MIR3188 FHOD1 PNKD BLOC1S3 KRAS
APIP MRPL22 EFCAB7 CCDC146 SPTBN5 SUMF2 BCL2L2-PABPN1 ENSG00000248275 SLC66A3 YPEL1 ZFYVE28 SAMHD1 RER1 CRKL TSACC TBL2 ZSWIM8 FAM217B NREP CHURC1 S100A16 FAM228B RBM12B DNAJC27 MAP3K13
USP25 MFAP3 GATAD2B GPC1 LINC02028 ENSG00000180385 GRK5 MIR3912 C6orf47 MGAT2 MBNL1 MKLN1-AS MRPL12 PIGK PITPNB MBOAT7 RASA4 NDUFS2 SRSF11 IAH1 ADTRP RSBN1L SPRYD7 ST3GAL5 C3orf52
TBK1 ARL6IP1 SUPT3H VWF CFLAR-AS1 ENSG00000145391 AC008735.2 ABHD12 TMEM242 TRIM59 TBC1D14 AC087623.2 ZNF787 LRG1 PPIP5K2 H3C10 PON2 KIF14 ROBO3 ENSG00000238058 SYNE1 SLC25A42 HNRNPM METTL2B SDF4
AL162274.1 RPL7A TNFAIP8 TRIM39 APEX2 ENSG00000214369 ARFGEF2 LOC101928450 HAUS6 CCDC138 PEDS1 SCAF1 KBTBD6 ZNF428 ENSG00000273155 MSANTD2 CATSPERG PER1 ALG1 HYCC2 COP1 ENSG00000215067 PALS1 ATP6V1G1 TRMT1L
LOC101927839 ACTN1-DT OSBPL7 KU-MEL-3 CAAP1 CSPP1

Factor: O43245
